Gene list: PMC5836443-12864 2018 4568 MOESM5 ESM.xlsx-Metabolism Vitamin 12 AR-DE gen-Symbol AR
Species: Homo sapiens
Database: Enrichr library Rummagene transcription factors
Study: PMC5836443
Set type: gene sets mined from supplementary tables of open-access papers
Resource: https://rummagene.com/

Genes (11):
- ACMSD (aminocarboxymuconate semialdehyde decarboxylase)
- ALDH1A2 (aldehyde dehydrogenase 1 family member A2)
- ALDH8A1 (aldehyde dehydrogenase 8 family member A1)
- FOXO1 (forkhead box O1)
- GC (GC vitamin D binding protein)
- GSTO1 (glutathione S-transferase omega 1)
- RDH10 (retinol dehydrogenase 10)
- RETSAT (retinol saturase)
- SHMT1 (serine hydroxymethyltransferase 1)
- TTPA (alpha tocopherol transfer protein)
- VKORC1L1 (vitamin K epoxide reductase complex subunit 1L1)
